Phenotype: nutrient uptake: decreased (citrulline)
Species: Saccharomyces cerevisiae S288C
Database: Saccharomyces Genome Database phenotype annotations
Parent terms: is a nutrient uptake: decreased

Genes whose perturbation gives this phenotype (5):
- GTR1 (Rag GTPase GTR1): null, classical genetics PMID:16732272; reduction of function, classical genetics PMID:16732272
- GTR2 (Gtr2p): null, classical genetics PMID:16732272; unspecified, classical genetics PMID:16732272
- LTV1 (ribosome biogenesis protein LTV1): null, classical genetics PMID:16732272
- MEH1 (Meh1p): null, classical genetics PMID:16732272
- SLM4 (Slm4p): null, classical genetics PMID:16732272
